Organism: Homo sapiens
Source: miEAA, miRTarBase mature

microRNAs (1):
hsa-miR-26b-5p

microRNA set: S100A7
